Set: thoc-2
Species: Caenorhabditis elegans
Database: WormEnrichr library PPI Hubs BioGRID 2018
Set type: interaction partners of the named gene

Genes (14):
- act-1 (Actin-1)
- C17H12.8 (CUB-like domain-containing protein)
- C45G9.6 (uncharacterized protein)
- cyc-2.1 (Cytochrome c 2.1)
- F44B9.8 (putative replication factor C subunit 5)
- F56D3.1 (Apple domain-containing protein)
- memi-3 (MEiosis-to-MItosis transition associated)
- nhr-41 (Nuclear Hormone Receptor family;Nuclear hormone receptor E75;Nuclear receptor)
- nhr-6 (Nuclear hormone receptor family member nhr-6)
- pal-1 (Homeobox protein pal-1)
- pgp-14 (P-glycoprotein 14)
- rack-1 (Small ribosomal subunit protein RACK1)
- rpl-12 (Large ribosomal subunit protein uL11)
- ubq-1 (Ubiquitin-related)
